Organism: Homo sapiens
Source: ChIP-Atlas target genes
Method: ChIP-seq peaks within 1 kb of the transcription start site, averaged over public experiments; at most 1,000 genes are listed

Genes ranked by mean peak score (1000):
SMARCD2, INO80C, KANSL3, EPS15, E2F6, PPP6R1, WWOX, SYT7, ZNF609, CAPS2, USP3, INTS10, KDSR, TJP3, POFUT3, TRAPPC9, KLLN, MTRNR2L2, SPRED2, KMT2C, MEMO1, SCAMP1, PTEN, SLC39A6, KCNJ4,
RBPJ, ADGRL1, AP3B1, GCLC, CASZ1, LNPEP, ZMIZ1, SLX4IP, PDE8A, MYCBP2, MAML3, TRNAU1AP, SSBP2, SGMS1, INSR, MTRNR2L8, ITGB1BP1, CPSF3, RAP2A, RGL2, DDX59, ATF7IP, SYT5, RTBDN, UBE2L3,
GSN, BPNT1, AGAP2, SPATC1L, KIF16B, PLS1, CITED2, WWP1, CDYL, MFAP3L, IARS2, RAP2B, PLEKHA8, STX5, MNT, NEU1, DNAH2, LRRC1, PRDM15, ACTR3, TM9SF2, UNC5A, EML2, ARID1A, FOXK2,
TRIB1, CYP2R1, PIGM, TUT7, IGF1R, UBC, ZMYM5, LAMB2, EPS8, CRB1, STAT6, CUX1, FOXK1, SEMA6A, GLI1, SLC25A45, MCC, GBA1, YJU2B, ZCCHC14, S100A2, ZNF395, INTS4, CXXC5, LRATD2,
IMMP2L, NPAS4, STK40, SPRY1, PRELID3A, FLYWCH1, RFX1, GLIS2, LARGE1, PCDH9, SUN1, PLCH1, ARID1B, AARS2, RNF114, EMX1, PLCB4, KCNAB2, SLAIN1, ACVR2A, ANKRD39, APBB2, SP2, FGF1, VPS37D,
VIM, LARP1, LSR, FADD, MBNL2, HSPG2, KCNJ11, KRT8, MAPRE2, MTF2, SULT2B1, WASHC2A, FBXO16, MOB1B, RFFL, LMNA, FBH1, HIBADH, ACVR1, VILL, PPIH, FOXN3, NUTM1, NOP10, LATS1,
GATAD2A, SLC45A4, WDR74, EEF1A1, TRAPPC3, ABHD2, ABCB6, YJU2, VWA7, PKNOX1, NFKBIA, MARCHF2, CDC42EP3, NME1-NME2, NME1, P4HTM, BNIP3L, RTN4, NEBL, C3orf86P, SQSTM1, ZNF280D, CISD1, IPMK, EMP3,
SLC39A13, SIRT4, ANKRD16, SPR, PRICKLE1, TLR6, ZNF76, KDM4B, BANK1, CRKL, TMEM229B, STAT3, DAGLB, ACOT7, PSMA1, CHI3L2, ERCC1, NUF2, CIC, ERMAP, IDE, RBBP5, MAN2A2, DNAJB2, SOS1,
CMIP, BFSP1, TMEM121B, TET1, ISG20, CLTC, ELF1, SERPINB8, MGAT4B, CHCHD2, CYP1B1, SLC2A14, CSRNP1, COQ8B, ADGRL2, CNKSR3, ZKSCAN2, ARHGAP45, CA13, TBL1X, POGLUT3, CPQ, POLDIP3, ZNF341, PTPRM,
SPATA1, GNG5, ZNF687, H4C12, MED23, CTDSP2, NBN, FBXO9, RDX, POLR3B, SLC39A3, ZC3H6, AHCYL1, NFE2L2, C21orf58, RASGRF1, CRIP3, SARS2, PPCDC, MRPS12, ANKRD40, WASHC2C, OSBPL5, GALNT17, HERC1,
ATF4, SMAD3, NFATC4, SHB, NCAM1, KIF1B, SPATA12, OBSL1, INHA, TDRD3, TMEM9, MAP3K7CL, PAXBP1, IFRD1, PEX3, NAB1, ADAT2, MEF2C, CCNI, PIK3R1, KDM3A, FOXO3, SGMS2, KBTBD7, TBX18,
RHOBTB2, H4C15, H4C14, RAB5B, OSBPL1A, EFR3A, EIF4A1, N4BP3, HBP1, AK2, SSBP1, MSH3, RNF19A, ST6GAL1, SF3A3, NOTCH3, ADGRG1, LAMC1, FAM221A, SYTL1, DYNLT4, SDSL, CREM, KMT5C, H4C8,
KAT6A, SLC25A28, H4C11, ANKRD1, ZNF521, POLR2J3, JMJD1C, N4BP2, CCDC88A, CD59, DSTYK, TRIP4, LY6K, IQSEC3, INKA2, EPM2A, DDX20, DHRS9, IQGAP2, IFT74, GNB2, UTP3, MAF1, CNPY3, POLG,
DISP3, ZMYM2, HEPH, SPATA2, TMIGD3, H4C3, MAST2, EVI5L, GBE1, EMP1, BTBD19, NLK, WDFY1, MOB4, GMFB, BRWD1, PHLDB1, TBC1D22A, DHFR, NBEAL2, NDUFS7, SLC2A1, RILP, FABP6, LRRC37A3,
TNXB, MAP7D1, FNTA, LRCH4, FBXO24, SDHAF2, LYRM9, CPSF7, NRL, DCAF11, PRAME, TNRC6B, SLC35E2A, GNAL, ZSCAN31, ZYX, SRXN1, SLFN14, KDM1A, NADK, H4C5, GABPB2, TOR1AIP1, PAFAH2, TMEM160,
PLEKHG1, FOXJ3, CCL3, PPOX, STAT1, LYL1, EIF4E, ZNF3, GP1BB, RAB11B, MAD2L1BP, MYADM, ZNF704, ADRM1, UNKL, STX16, CAPZB, BACH1, MAP1LC3B2, TREM1, TNFAIP3, NOTCH2NLC, FLAD1, RPN2, SPMIP8,
MAPK6, RCOR3, TARS1, HMGB1, ZFYVE26, TCF12, CGGBP1, FRA10AC1, KRT80, INTS12, GSTCD, ANKHD1-EIF4EBP3, ANKHD1, TAGLN2, FXYD2, KAT6B, HNRNPD, KMT2D, AURKAIP1, ZSWIM3, ACOT8, PABPN1, VAMP5, PCBD2, MRPL1,
MRTFA, KYAT1, CYTH2, OSBPL2, MSANTD3, TMPRSS9, SPPL2A, IRF9, TCF3, USPL1, PLAUR, ARHGEF1, HK1, NFKBIZ, LOC388282, PLEKHG4, CASS4, RPL24, RAB11FIP1, MROH8, ERBB3, TOM1L2, DRC3, ZNF335, IL33R,
HDAC6, TTC39A, DNM2, MAP2K3, MST1, TXNRD1, TOP3B, CCL4L2, NFE2, FCRLB, CTNNA1, PRRC2B, VWA5A, JAK2, BHLHE40, PARVG, BTNL10P, PCGF5, CTSZ, ANXA2, MRPS31, ZBTB20, RIF1, HTR5A, GRHL3,
MRPS23, SMIM14, MFSD6, DPY19L4, CALM1, SULT1A4, SULT1A3, MICALL1, DENND4B, ZNF165, CLCN3, TMEM242, SEC14L1, TANK, ICAM1, ACAP2, MAN1C1, DCAF10, ATP5F1B, LSM5, DNMBP, TNPO1, ARHGAP25, CTSV, TAL1,
SAMD4A, CREB5, EEF2K, SMG8, DCP1A, RPS6KA1, POLR1D, LNX2, FAM228B, ARFGEF2, PTMS, IFT38, IKBKG, FNBP1L, SEPTIN9, BPI, SLC44A1, RABEP2, PRKAG2, NSFL1C, DRG2, MILR1, SSC5D, TRUB2, COQ4,
CAPN2, TTI2, EIF2D, TBPL1, GTF2H2C_2, ATAD2, FOSL2, CCDC107, SDE2, SLC25A42, PODNL1, IL1R1, DCAF15, COPS7B, KIF14, GPHRA, MIDEAS, DHX9, NCEH1, STX18, BMERB1, GFRA3, MRPL44, SYNCRIP, H2AZ2,
TXLNB, RUVBL1, RHBDD3, EWSR1, MARCHF7, STAM2, CELF1, TCP11L2, HLTF, JPT1, HINFP, ZBTB45, TMBIM4, RERE, FAM110A, DUSP6, SNRPE, IL1RN, CCL26, KANSL1L, S1PR2, MBNL1, MAPK1IP1L, P2RX6, GTF2H2C,
CCDC59, SLC9A8, GTPBP2, NOTCH2NLA, EIF2AK3, SLC24A1, INTS14, NUP107, MAP1LC3C, MDM2, PLAA, FKBP5, SLC41A2, GEMIN7, SLC25A37, TBC1D31, NR3C1, CASC3, MIER2, PCBP2, OSBP, ALKBH7, ARL4A, AP1G1, TES,
TBC1D1, KCTD20, HUS1, CFLAR, ATG9A, ANKZF1, HNRNPL, RRAS, SLC5A11, NCBP3, MATCAP2, KEAP1, USF1, GYPE, NDST1, TFR2, MYO18A, MPP4, ZNF654, ZNF510, ABCG1, PRXL2B, CLCF1, METTL1, EEF1AKMT3,
PCIF1, ANXA4, MYG1, OR7C1, OR7A5, TACC1, KANSL1, ADGRF4, SP1, PARP2, CYTH1, DMAP1, KMT5A, SESN1, NCOA2, NIBAN3, CUL1, MLLT1, GPAT3, UROD, NUAK1, KHSRP, MAN2C1, ANKRD46, ANKRD13D,
ALDOA, PPP5D1P, CALM3, HELZ2, LRP10, SPAG9, IST1, SOD2, MICU2, FRG1, MTIF2, FKBP8, PSMD3, SYNPO, TIMM10, DRAP1, C11orf68, TPK1, RNF149, RDH12, ACYP2, CCNL1, GPHRB, ATP5MC2, NAPEPLD,
DISC1, IRF2BPL, RIN1, AIFM1, ZNF423, PIP4K2B, HDAC7, CTNNB1, H2BC4, G3BP1, SPIDR, BRI3BP, GBP2, TRAF2, ZNF564, HGSNAT, WBP4, DCLRE1B, AP4B1, PAK5, CHD1L, TMPPE, GLB1, HNRNPC, NCOA4,
PGAP2, GFOD1, NNMT, ZCCHC24, RELT, RABGGTA, HSPE1-MOB4, HSPE1, HSPD1, TRIM5, LIMA1, CHST4, B2M, ARNT, SCAND1, TLE2, SLC33A1, AAK1, MYL12A, PLD3, OR8G2P, SNAPC5, OLFM2, CAPNS1, UCHL5,
RO60, HPD, WASF2, TRMO, KCTD9, CDCA2, UBE2B, CDKL3, VTA1, NMBR, RMND1, TMBIM1, B3GALNT2, ARF5, RHOT1, KLHL21, LAPTM5, MDM4, TUBB8B, DNAJB12, SF3B6, SEMA4B, CDK5RAP1, ZMPSTE24, TMCC1,
RTF2, NDUFS3, KBTBD4, VPS35L, MXRA8, IPO4, DCAF7, APOLD1, AKTIP, THOC1, NIBAN2, BICRA, TP53BP1, NUP54, NFYC, SLC39A7, RXRB, DUSP3, PRKAB2, CD68, USP15, CFAP20, FLOT1, BRD7, FAM3C,
GPR146, GORASP2, WDFY4, NFIB, LPAR5, PCMT1, ACSL1, VCP, LATS2, SPN, CSK, ITGB3BP, EFCAB7, PLEKHM3, GYPB, ROCK2, R3HCC1, BMS1, SELENOH, TUBB8, FZD1, DBNDD1, CAB39, NKIRAS1, MICALL2,
MSL2, GAB2, NUDT13, DNAJC11, STT3A, ATAD2B, SLC22A23, IL18R1, SPTLC3, DCPH1, ZNF668, PTPN21, POLD4, RASSF9, CTNNAL1, CTTN, ANLN, CD63, HAL, RBM25, AVPI1, MORC3, ABCB4, MMAA, TRIM2,
CCL4, YTHDF2, RNF212B, NDUFC2-KCTD14, NDUFC2, ECH1, TCAF2, FAM227B, DTWD1, GTF2H4, SBNO1, NOCT, ANKRD28, SIRT1, BNIP1, PRND, AHNAK, CAMTA1, DARS1, RRM2B, SH3TC2, DHRS12, THBS3, MTX1, DSTN,
PRDM10, SLC7A11, PICALM, NCF2, RBL1, CYB5A, CEP85L, RASSF2, COPS4, PIK3R3, CHD1, AXL, RAD52, CALM2, UGP2, S100Z, RPS7, RPS20, PSMD9, ZAR1L, LST1, BRCA2, TRIP6, RHBDF1, RASSF5,
PDE4C, PRIM2, CCDC97, SACK1A, TUBB4B, TPR, ODR4, GUK1, LRRC59, HNRNPH1, BIRC2, PRDM11, MBOAT7, TPT1, TGIF1, YARS1, ZNF451, PHF19, FAF1, SH2D2A, PLK3, RAD54L2, MAPK1, TYROBP, BCL2L13,
ATP2C1, ATG101, TMEM87B, ATXN7L2, RFX2, SH3BP2, ZFP69B, DYNC2I2, GPC6, DLAT, NOLC1, SARAF, TNPO3, NUDT15, METTL9, SYBU, GHRL, ADARB1, ZSWIM4, CCSER2, RBM28, GABARAPL1, DOCK8, COXFA4, MCMBP,
DLGAP3, CNTRL, YWHAG, NIBAN1, RAB37, NEK2, LIMS1, EIF1AD, BANF1, H2AC6, TNFSF13B, HHIPL2, ERCC2, ZBTB38, KLF4, NOTCH2, NUDT7, WDR36, ADAR, GP6, TSC1, GFI1B, IQCN, RPL27, CSTF1,
AURKA, WTIP, MFAP5, CSPG4, RASGRP3, RBBP8NL, NOP16, MDC1, HIGD2A, TFAM, TMEM248, SEC24C, GTF2H2, HIRA, UTP25, RRBP1, SRSF7, AP5S1, ICE2, AP3S2, LZTR1, GAL3ST4, DEDD, CCDC12, RPRD2,
KCNMA1, RPL37, ICAM2, KMT2A, BLVRB, USP6NL, HES1, TBC1D19, GTPBP3, ADIPOR1, SUGT1, ARHGEF18, TCERG1, CLDN12, STX7, PSMF1, ZCCHC4, TRPC4AP, ANO8, PRKAR1A, ATXN2L, YLPM1, TOB2, WRN, VHL

Factor: DPF2 (double PHD fingers 2)
